Compound: PD229416
Species: Homo sapiens
Database: Probes & Drugs

Targets (6):
- HTT (huntingtin): biochemical pActivity 6.25
- LMNA (lamin A/C): biochemical pActivity 4.95
- NPSR1 (neuropeptide S receptor 1): biochemical pActivity 5.7
- TSHR (thyroid stimulating hormone receptor): biochemical pActivity 5.7
- HPGD (15-hydroxyprostaglandin dehydrogenase): biochemical pActivity 4.5
- ALDH1A1 (aldehyde dehydrogenase 1 family member A1): biochemical pActivity 4.4
